microRNA set: mir-3661
Organism: Homo sapiens
Source: miEAA, miRBase Family precursor

microRNAs (1):
hsa-mir-3661
